Set: MP_PREMATURE_NEURONAL_PRECURSOR_DIFFERENTIATION
Species: Mus musculus
Database: MSigDB 2026.2.Mm, Mammalian Phenotype Ontology
Description: earlier than normal transformation of neuronal precursor cells into neurons
Exact source: MP:0003424

Members (13):
- Id2 (inhibitor of DNA binding 2)
- Id4 (inhibitor of DNA binding 4)
- Igf2bp1 (insulin-like growth factor 2 mRNA binding protein 1)
- Mettl14 (methyltransferase 14, N6-adenosine-methyltransferase subunit)
- Mib1 (MIB E3 ubiquitin protein ligase 1)
- Pianp (PILR alpha associated neural protein)
- Psen1 (presenilin 1)
- Ptbp2 (polypyrimidine tract binding protein 2)
- Srrm4 (serine/arginine repetitive matrix 4)
- Thoc2 (THO complex 2)
- Trim71 (tripartite motif-containing 71)
- Wdfy3 (WD repeat and FYVE domain containing 3)
- Wdr62 (WD repeat domain 62)
